brain edema
Saccharomyces cerevisiae S288C, Alliance of Genome Resources disease annotations

A brain disease that is characterized by excess accumulation of fluid in the intracellular and/or extracellular spaces of the brain, has symptom nausea, has symptom vomiting, has symptom blurred vision, has symptom seizure, has symptom coma.

Identifier: DOID:4724
Synonyms: Brain Swelling; brain swellings; Cerebral Edema; Cerebral Edemas, Vasogenic; Cytotoxic Brain Edema; Cytotoxic Cerebral Edema
Parent terms: is a Edema; is a brain disease
Child terms with annotated genes: PEHO syndrome (1)
Evidence codes: IEA electronic annotation

Associated genes (6):
- AQY1 (Aqy1p): marker via orthology, IEA based on AQP1 (Hsa), Aqp1 (Rno), Aqp4 (Rno)
- AQY3 (Aqy3p): marker via orthology, IEA based on AQP3 (Hsa)
- FPS1 (Fps1p): marker via orthology, IEA based on AQP3 (Hsa)
- HMX1 (Hmx1p): marker via orthology, IEA based on Hmox1 (Rno)
- SOD2 (superoxide dismutase SOD2): marker via orthology, IEA based on SOD2 (Hsa)
- YLL053C (uncharacterized protein): marker via orthology, IEA based on AQP1 (Hsa), Aqp1 (Rno)

Further genes annotated to more specific terms (1):
- HIT1 (Hit1p)
